Organism: Mus musculus
Source: Gene Ontology annotations
Aspect: biological process
Evidence codes: IEA electronic annotation; ISO sequence orthology

Genes annotated directly (3):
- Trpm4 (transient receptor potential cation channel, subfamily M, member 4): involved in, IEA; ISO
- Cacna2d1 (calcium channel, voltage-dependent, alpha2/delta subunit 1): involved in, IEA; ISO
- Scn5a (sodium channel, voltage-gated, type V, alpha): involved in, IEA; ISO

GO term: membrane depolarization during bundle of His cell action potential
The process in which bundle of His cardiac muscle cell membrane potential changes in the depolarizing direction from the negative resting potential towards the positive membrane potential that will be the peak of the action potential.
Identifier: GO:0086048
Synonyms: membrane depolarization during bundle of His cardiac muscle cell action potential
Parent terms: is a membrane depolarization during cardiac muscle cell action potential; part of bundle of His cell action potential
